Gene set: abnormal ureteric bud invasion
Species: Mus musculus (genes given as human orthologs)
Database: Harmonizome dataset MPO Gene-Phenotype Associations
Description: any anomaly in the process in which the ureteric bud grows into the metanephric mesenchyme, and contributes to the formation of the metanephros (Mammalian Phenotype Ontology, MP_0010983)
Link: http://www.informatics.jax.org/searches/Phat.cgi?id=MP:0010983
Set type: phenotype
Association: gene-phenotype associations from phenotyping studies of knockout mice
Measurement: association by various assays depending on phenotype

Genes (9):
- CTNNBIP1 (catenin beta interacting protein 1)
- GDNF (glial cell derived neurotrophic factor)
- GFRA1 (GDNF family receptor alpha 1)
- GREM1 (gremlin 1, DAN family BMP antagonist)
- ILK (integrin linked kinase)
- ITGA8 (integrin subunit alpha 8)
- LRP4 (LDL receptor related protein 4)
- RET (ret proto-oncogene)
- SALL1 (spalt like transcription factor 1)
